Organism: Mus musculus
Source: Alliance of Genome Resources curated wild-type expression
Aspect: anatomical structure
Further genes annotated only to more specific terms: 1234

Genes expressed here (107):
- 4930533K18Rik (RIKEN cDNA 4930533K18 gene): (TS28, RNA in situ) PMID:15226823
- Abcf2 (ATP-binding cassette, sub-family F member 2): (TS28, RNA in situ) PMID:15226823
- Aldh1l1 (aldehyde dehydrogenase 1 family, member L1): (TS28, immunohistochemistry) PMID:29507409
- Ankk1 (ankyrin repeat and kinase domain containing 1): (TS28, immunohistochemistry) PMID:27166167
- Atp8a1 (ATPase phospholipid transporting 8A1): (TS28, RNA in situ) PMID:11015572
- Aurka (aurora kinase A): (TS28, RNA in situ) PMID:15226823
- Birc5 (baculoviral IAP repeat-containing 5): (TS28, RNA in situ) PMID:15226823
- Capn15 (calpain 15): (TS26, knock-in reporter) PMID:32885237
- Ccdc43 (coiled-coil domain containing 43): (TS28, RNA in situ) PMID:15226823
- Ccdc85c (coiled-coil domain containing 85C): (TS26, immunohistochemistry) PMID:22056358
- Cd63 (CD63 antigen): (TS28, RNA in situ) PMID:15226823
- Cdh4 (cadherin 4): (TS28, RNA in situ) PMID:15226823
- Cfap251 (cilia and flagella associated protein 251): (TS28, RNA in situ) PMID:15226823
- Cga (glycoprotein hormones, alpha subunit): (TS28, RNA in situ) PMID:15226823
- Chst11 (carbohydrate sulfotransferase 11): (TS28, RNA in situ) PMID:18079434
- Chst14 (carbohydrate sulfotransferase 14): (TS28, RNA in situ) PMID:18079434
- Chst3 (carbohydrate sulfotransferase 3): (TS28, RNA in situ) PMID:18079434
- Chst7 (carbohydrate sulfotransferase 7): (TS28, RNA in situ) PMID:18079434
- Cip2a (cell proliferation regulating inhibitor of protein phosphatase 2A): (TS28, immunohistochemistry) PMID:20447748
- Cntn2 (contactin 2): (TS21, RNA in situ) PMID:12182881
- Crb1 (crumbs family member 1, photoreceptor morphogenesis associated): (TS28, RNA in situ) PMID:11744384
- Dcx (doublecortin): (TS28, immunohistochemistry) PMID:34772946; (TS28, immunohistochemistry) PMID:27166167; 2 more
- Ddah1 (dimethylarginine dimethylaminohydrolase 1): (TS28, RNA in situ) PMID:15226823
- Dkk3 (dickkopf WNT signaling pathway inhibitor 3): (TS28, RNA in situ) PMID:15226823
- Dlk1 (delta like non-canonical Notch ligand 1): (TS24, immunohistochemistry) PMID:30888503
- Dmtf1 (cyclin D binding myb like transcription factor 1): (TS28, RNA in situ) PMID:15226823
- Dsn1 (DSN1 homolog, MIS12 kinetochore complex component): (TS28, RNA in situ) PMID:15226823
- Dvl2 (dishevelled segment polarity protein 2): (TS28, RNA in situ) PMID:15226823
- E2f5 (E2F transcription factor 5): (TS25, immunohistochemistry) PMID:16172982
- Efcab14 (EF-hand calcium binding domain 14): (TS28, RNA in situ) PMID:15226823
- Egfr (epidermal growth factor receptor): (TS28, immunohistochemistry) PMID:34772946
- Epha5 (Eph receptor A5): (TS27, knock-in reporter) PMID:19326470; (TS28, knock-in reporter) PMID:19326470
- Ezr (ezrin): (TS28, immunohistochemistry) PMID:23229862; (TS28, RNA in situ) PMID:23229862
- Fgfr1 (fibroblast growth factor receptor 1): (TS22, immunohistochemistry) PMID:22514272
- Firre (functional intergenic repeating RNA element): (TS23, RNA in situ) PMID:24463464
- Gfap (glial fibrillary acidic protein): (TS26, immunohistochemistry) PMID:23285135; (TS27, immunohistochemistry) PMID:23285135; 5 more
- Gldc (glycine decarboxylase): (TS28, RNA in situ) PMID:15226823
- Grb10 (growth factor receptor bound protein 10): (TS28, RNA in situ) PMID:15226823
- H1f0 (H1.0 linker histone): (TS28, immunohistochemistry) PMID:28766996
- H1f10 (H1.10 linker histone): (TS28, immunohistochemistry) PMID:28766996
- Hdgfl2 (HDGF like 2): (TS28, RNA in situ) PMID:15226823
- Hif1a (hypoxia inducible factor 1, alpha subunit): (TS28, western) PMID:27148974
- Hmgb2 (high mobility group box 2): (TS28, RNA in situ) PMID:15226823
- Hspb6 (heat shock protein family B (small) member 6): (TS28, RNA in situ) PMID:15226823
- Igfbpl1 (insulin-like growth factor binding protein-like 1): (TS21, RNA in situ) PMID:15890332; (TS25, RNA in situ) PMID:15890332; 1 more
- Lama3 (laminin, alpha 3): (TS21, RNA in situ) PMID:7665604
- Leng8 (leukocyte receptor cluster (LRC) member 8): (TS28, RNA in situ) PMID:15226823
- Lrrk2 (leucine-rich repeat kinase 2): (TS28, RNA in situ) PMID:23675505
- Melk (maternal embryonic leucine zipper kinase): (TS21, RNA in situ) PMID:16061694; (TS23, RNA in situ) PMID:16061694; 1 more
- Mgat5b (mannoside acetylglucosaminyltransferase 5, isoenzyme B): (TS23, RNA in situ) PMID:22715095
- Miat (myocardial infarction associated transcript (non-protein coding)): (TS28, RNA in situ) PMID:15226823; (TS20, RNA in situ) PMID:29237115
- Mir124a-1hg (Mir124-1 host gene (non-protein coding)): (TS20, RNA in situ) PMID:29237115
- Mki67 (antigen identified by monoclonal antibody Ki 67): (TS28, immunohistochemistry) PMID:28766996; (TS28, immunohistochemistry) PMID:30626697
- Mllt3 (myeloid/lymphoid or mixed-lineage leukemia; translocated to, 3): (TS27, RNA in situ) PMID:19000783
- Ms4a3 (membrane-spanning 4-domains, subfamily A, member 3): (TS24, immunohistochemistry) PMID:15704002
- Myb (Myb proto-oncogene, transcription factor): (TS28, immunohistochemistry) PMID:26829751
- Mybl2 (Myb proto-oncogene like 2): (TS21, RNA in situ) PMID:16061694; (TS21, RNA in situ) PMID:8649849; 2 more
- Mycn (Mycn proto-oncogene, bHLH transcription factor): (TS28, RNA in situ) PMID:15226823
- Nek6 (NIMA (never in mitosis gene a)-related expressed kinase 6): (TS21, RNA in situ) PMID:11744387; (TS26, RNA in situ) PMID:11744387
- Nes (nestin): (TS28, RNA in situ) PMID:15226823; (TS22, immunohistochemistry) PMID:18829436; 3 more
- Neurog2 (neurogenin 2): (TS20, immunohistochemistry) PMID:28733161
- Notch1 (notch 1): (TS28, RNA in situ) PMID:15226823
- Nr1d1 (nuclear receptor subfamily 1, group D, member 1): (TS25, RNA in situ) PMID:28262759; (TS23, RNA in situ) PMID:28262759
- Nr2e1 (nuclear receptor subfamily 2, group E, member 1): (TS23, immunohistochemistry) PMID:19555662
- Nr4a2 (nuclear receptor subfamily 4, group A, member 2): (TS22, immunohistochemistry) PMID:22514272
- Nrarp (Notch-regulated ankyrin repeat protein): (TS28, RNA in situ) PMID:15226823
- Otx2 (orthodenticle homeobox 2): (TS28, RNA in situ) PMID:15226823
- Pbx3 (pre B cell leukemia homeobox 3): (TS28, RNA in situ) PMID:15226823
- Pcna (proliferating cell nuclear antigen): (TS28, immunohistochemistry) PMID:16061694
- Pdgfra (platelet derived growth factor receptor, alpha polypeptide): (TS26, immunohistochemistry) PMID:29507409
- Phc2 (polyhomeotic 2): (TS27, RNA in situ) PMID:15580621; (TS28, RNA in situ) PMID:15580621
- Phf6 (PHD finger protein 6): (TS27, immunohistochemistry) PMID:17698420
- Pitrm1 (pitrilysin metallepetidase 1): (TS20, RNA in situ) PMID:19877269; (TS21, RNA in situ) PMID:19877269; 2 more
- Plagl1 (pleiomorphic adenoma gene-like 1): (TS27, RNA in situ) PMID:11578877; (TS28, RNA in situ) PMID:11578877
- Pmf1 (polyamine-modulated factor 1): (TS28, RNA in situ) PMID:15226823
- Podxl (podocalyxin-like): (TS27, RNA in situ) PMID:15661640; (TS28, RNA in situ) PMID:15661640
- Ppp1r9b (protein phosphatase 1, regulatory subunit 9B): (TS28, RNA in situ) PMID:14550532
- Pqbp1 (polyglutamine binding protein 1): (TS27, RNA in situ) PMID:16190883; (TS28, RNA in situ) PMID:16190883
- Prom1 (prominin 1): (TS28, immunohistochemistry) PMID:27166167
- Ptprz1 (protein tyrosine phosphatase receptor type Z, polypeptide 1): (TS28, RNA in situ) PMID:15890332
- Racgap1 (Rac GTPase-activating protein 1): (TS20, RNA in situ) PMID:11287179
- Rbpms (RNA binding protein gene with multiple splicing): (TS28, RNA in situ) PMID:15226823
- Reln (reelin): (TS28, RNA in situ) PMID:9182958
- Rfc3 (replication factor C (activator 1) 3): (TS28, RNA in situ) PMID:15226823
- S100b (S100 protein, beta polypeptide, neural): (TS28, immunohistochemistry) PMID:34772946
- Sall2 (spalt like transcription factor 2): (TS22, RNA in situ) PMID:12482961
- Scp2 (sterol carrier protein 2, liver): (TS28, RNA in situ) PMID:15226823
- Sema3c (sema domain, immunoglobulin domain (Ig), short basic domain, secreted, (semaphorin) 3C): (TS23, RNA in situ) PMID:8812066
- Sema6c (sema domain, transmembrane domain (TM), and cytoplasmic domain, (semaphorin) 6C): (TS28, RNA in situ) PMID:17029982
- Sin3a (SIN3 transcription regulator family member A): (TS28, RNA in situ) PMID:27399968
- Sirt1 (sirtuin 1): (TS22, immunohistochemistry) PMID:18829436; (TS28, immunohistochemistry) PMID:18829436; 1 more
- Slc30a3 (solute carrier family 30 (zinc transporter), member 3): (TS28, RNA in situ) PMID:12401442; (TS27, RNA in situ) PMID:12401442
- Slc6a9 (solute carrier family 6 (neurotransmitter transporter, glycine), member 9): (TS28, RNA in situ) PMID:15226823
- Sorcs2 (sortilin-related VPS10 domain containing receptor 2): (TS28, RNA in situ) PMID:15226823
- Sox11 (SRY (sex determining region Y)-box 11): (TS28, RNA in situ) PMID:15226823
- Sox2 (SRY (sex determining region Y)-box 2): (TS28, immunohistochemistry) PMID:34772946; (TS28, immunohistochemistry) PMID:30626697; 1 more
- Sox2ot (SOX2 overlapping transcript (non-protein coding)): (TS28, RNA in situ) PMID:19767420
- Sox4 (SRY (sex determining region Y)-box 4): (TS28, RNA in situ) PMID:15226823
- Sparc (secreted acidic cysteine rich glycoprotein): (TS28, immunohistochemistry) PMID:18366138
- Tbx2 (T-box 2): (TS28, RNA in situ) PMID:15226823
- Tiam2 (T cell lymphoma invasion and metastasis 2): (TS28, RNA in situ) PMID:11900975; (TS25, RNA in situ) PMID:11900975
- Tnfrsf19 (tumor necrosis factor receptor superfamily, member 19): (TS25, RNA in situ) PMID:12763585; (TS27, RNA in situ) PMID:12763585
- Tnk2 (tyrosine kinase, non-receptor, 2): (TS27, RNA in situ) PMID:16750431
- Trnp1 (TMF1-regulated nuclear protein 1): (TS28, RNA in situ) PMID:15226823
- Ust (uronyl-2-sulfotransferase): (TS28, RNA in situ) PMID:18079434
- Wiz (widely-interspaced zinc finger motifs): (TS28, RNA in situ) PMID:9795207
- Zfp385b (zinc finger protein 385B): (TS28, RNA in situ) PMID:15226823

Structure: brain subventricular zone
Identifier: EMAPA:32804
Parent terms: part of brain
Child terms with annotated genes: telencephalon subventricular zone (1279); diencephalon subventricular zone (9)
